# negative regulation of sodium ion transmembrane transport (GO:1902306)

Organism: Rattus norvegicus
Source: miEAA, GO Annotations indirect mature

microRNAs (1):
rno-miR-30c-5p
